# E2F1 (E2F transcription factor 1)

Organism: Homo sapiens
Source: ChEA3 tissue library, heart
Content: genes co-expressed with the factor in samples of this tissue

Co-expressed genes (300):
PAFAH1B3, TEDC2, CENPM, H2AX, TULP1, TK1, LIG1, CHTF18, MCM7, LMNB2, MCM2, UBE2C, KIFC1, FBXO46, RNASEH2A, PRXL2B, PAK4, TCF3, TRIM28, SNRPB, NAT14, RPL18, LRRC61, PAGR1, SF3A2,
PKMYT1, NRM, SCT, GCK, LRRC75B, NT5C, PTTG1, SMARCB1, WDR18, HMGB3, TELO2, CNIH2, GMNN, CDC20, SLC25A6, FOXM1, POC1A, PTMS, RASSF7, PTOV1, CEND1, PSRC1, DTYMK, DPF1, PBX4,
TGIF2, LRFN4, CDCA5, NT5DC2, GPC2, STRN4, MYBL2, MLST8, PFAS, ZWINT, NUP62, KPNA2, SACK1D, LMNB1, SPC24, FANCE, TYMS, GTSE1, DDX11, SAE1, ITM2C, ARHGAP39, KIF2C, EIF4EBP1, SNRPA,
DHRS13, NELFA, CDCA3, C1QL1, CDCA8, SOX12, RMI2, SMO, SPAG5, SAPCD2, MDK, ZNF48, RNPS1, EFNA2, ALYREF, LSM4, RPS5, PCNA, COX6A1, MARCKSL1, CYTH2, EHMT2, MCM6, RPL35, POLA2,
TEDC1, CLN6, CNPY3, AKR1A1, FAAH, PEMT, NME4, MTG1, CCAR2, RTKN, RPL10A, PATZ1, TMEM9, SLC25A5, KIF22, ZMYND19, PRMT6, PRKAR1B, WDR6, FSCN1, RAD54L, POLDIP3, SPATC1L, THOC6, LLGL2,
NUP210, FAM171A2, N4BP3, RCOR2, LPAR2, GALE, PIMREG, DCAF15, CDCA4, FBL, PABPN1, SLC25A39, RPS2, SSRP1, TRAPPC6A, PLCXD1, RPL8, TSTD1, ZNF74, CCNB1, PHF13, CENPH, MAP1S, RHOT2, FGD1,
MATCAP1, CPSF1, TRAF2, TEAD2, MIR1915HG, CERS1, CRABP2, STMN1, RECQL4, GINS2, LYPLA2, NCAPG2, RTN4R, KMT5C, KCTD15, MVB12A, RPL29, MIF, RUVBL1, TRIP13, PLK1, SAMD1, NT5C3B, PAXX, ADCK5,
TAF6L, CNTROB, CCNB2, ADAT3, COMMD4, EFNB3, MACROH2A2, MKS1, RAVER1, SLC5A6, PNCK, IQGAP3, BEX1, EDC3, FANCA, GTPBP3, KIF1A, MYCN, BCL2L12, MED22, GEMIN4, DUSP5, TCF19, TOP3B, MCM3,
UBE2S, TIMELESS, DKKL1, NLE1, CUTA, SMARCA4, EFNA4, UNG, CLDN6, CTXN1, KNSTRN, RPS17, PPP4C, DBN1, ZNF775, RUVBL2, PYGO2, SLC35D3, TRABD, XRCC3, TUBB, SCRIB, BUB1B, PGAM1, NONO,
HAPLN4, HMGN1, PRC1, ZBTB12, CIB2, B4GALNT4, H1-10, ARHGAP33, RPS18, ZNF581, RCC2, CENPVL1, RP11-141O19.1, MAGED2, RPL18A, PUF60, PFN1, HBQ1, RFXANK, MMP15, CDC25A, COL20A1, HNRNPM, TMEFF1, XRCC6,
KIF20A, PNKP, MAGED4B, PIF1, RPS7, REEP4, TCERG1L, CKS2, MEX3D, KDM2B, SPSB4, ZC3H3, DNMT3A, COL26A1, USP11, E2F2, CHEK2, SARS2, TRAIP, PIAS4, NECTIN2, PLPPR3, LSR, CHERP, LSM2,
WDR5, OGDHL, RPS15, FUS, YBX2, OTUB1, RNF44, TRAF7, GET4, PCGF2, BIK, SOX8, ESPL1, RABL6, CAD, DHX34, CSTF2, LLGL1, C1orf35, FXYD6, ALDH16A1, ERF, FAM171A1, DOT1L, MAGEF1
